# negative regulation of transcription factor import into nucleus

Organism: Homo sapiens
Source: Harmonizome dataset GO Biological Process Annotations
Set type: biological process
Association: gene-biological process associations from curated gene annotations
Measurement: association by literature curation

Any process that stops, prevents, or reduces the frequency, rate or extent of the movement of a transcription factor from the cytoplasm to the nucleus. (Gene Ontology, GO_0042992)

Genes (34):
PPM1A NFKBIA MXI1 LITAF CCDC22 G3BP2 GSK3B NLRP3 PPM1B RAB23 MDFI NFKBIL1 FAF1 CYLD MAPK7 DYRK2 UACA CD36 C1QTNF3 SRI TACC3 TBC1D10C FBXW11 IL10 PKD2
NFKBIE SUFU PKD1 MTOR THRA BMP7 NF1 PSMD10 TONSL

Link: http://amigo.geneontology.org/amigo/term/GO:0042992
